Organism: Candida parapsilosis CDC317
Source: Gene Ontology annotations
Aspect: biological process
Evidence codes: IEA electronic annotation

Genes annotated directly (1):
- RSP5 (NEDD4 family E3 ubiquitin-protein ligase): acts upstream of or within, IEA

GO term: negative regulation of uracil import across plasma membrane
Any process that stops, prevents or reduces the frequency, rate or extent of uracil import across plasma membrane.
Identifier: GO:1905530
Parent terms: is a negative regulation of transmembrane transport; is a regulation of uracil import across plasma membrane
Regulates: negatively regulates uracil import across plasma membrane
